epicatechin
Homo sapiens, Harmonizome dataset GeneRIF Biological Term Annotations

Set type: biological term
Association: gene-biological term associations from literature-supported statements describing functions of genes
Measurement: association by literature curation

Genes (8):
- ABCB1 (ATP binding cassette subfamily B member 1)
- CXCL8 (C-X-C motif chemokine ligand 8)
- IL10 (interleukin 10)
- IL6 (interleukin 6)
- MPO (myeloperoxidase)
- NOS3 (nitric oxide synthase 3)
- RELA (RELA proto-oncogene, NF-kB subunit)
- SULT1A1 (sulfotransferase family 1A member 1)
